Organism: Homo sapiens
Source: Alliance of Genome Resources disease annotations
Evidence codes: IAGP association of genotype and phenotype; IEA electronic annotation

Associated genes (2):
- FKBP1B (FKBP prolyl isomerase 1B): implicated via orthology, IEA based on Fkbp1b (Mmu)
- TRDN (triadin): implicated, IAGP PMID:22422768

Further genes annotated to more specific terms (5):
- CASQ2 (calsequestrin 2)
- RYR2 (ryanodine receptor 2)
- CALM3 (calmodulin 3)
- CALM1 (calmodulin 1)
- TECRL (trans-2,3-enoyl-CoA reductase like)

Disease: catecholaminergic polymorphic ventricular tachycardia
A heart conduction disease characterized by adrenergically induced ventricular tachycardia manifesting as syncope and sudden death during exercise, stress or catecholamine infusion without the presence of structural cardiac abnormalities.
Identifier: DOID:0060674
Synonyms: bidirectional tachycardia induced by catecholamines; catecholamine-induced polymorphic ventricular tachycardia
Parent terms: is a monogenic disease; is a heart conduction disease; is a Ventricular Tachycardia
Child terms with annotated genes: catecholaminergic polymorphic ventricular tachycardia 1 (1); catecholaminergic polymorphic ventricular tachycardia 2 (1); catecholaminergic polymorphic ventricular tachycardia 3 (1); catecholaminergic polymorphic ventricular tachycardia 4 (1); catecholaminergic polymorphic ventricular tachycardia 5 (1); long QT syndrome 16 (1)
